mmu-miR-712 (microRNA 712)
Mus musculus, RegNetwork

Targets (361):
Acsl1, Adcyap1r1, Adipor1, Adra1a, Aebp2, AF529169, Aff1, Agbl5, Akap11, Alg8, Ank2, Ankzf1, Anxa9, Aph1a, Arel1, Arfgef1, Arfip2, Arg2, Arhgef40, Arid1b, Armc8, Ascc2, Atp2a2, B4galt3, Bambi,
Bbof1, BC030336, BC055111, Bcl6, Bmp7, Bmper, Brca1, Brinp3, Btbd3, Cadm1, Calcrl, Calu, Camk1d, Capza1, Cartpt, Cbx5, Ccdc28a, Ccdc43, Ccdc60, Ccm2, Ccnj, Cct4, Cd244a, Cdc27, Cdk19,
Cdkal1, Cdon, Ceacam13, Celf6, Cep170, Cep63, Cflar, Cgn, Chgb, Chn1, Chpf2, Chpt1, Chtf8, Cldn11, Clk3, Cltc, Cluh, Cnot3, Col16a1, Col4a1, Cops7b, Cpsf6, Cracr2b, Creb1, Crtc2,
Crym, Ctla4, Cytip, Dab2ip, Dctn4, Ddhd1, Ddx52, Depdc5, Dlgap4, Dnah17, Dnajc7, Dnm3, Dock5, Dok4, Dpp4, Dpt, Dtnb, Dusp7, E2f5, Efemp2, Eif4e, Elavl4, Elf1, Ensa, Epc1,
Epop, Ereg, Esrrg, Etf1, Etnk1, Eva1c, Evi5l, Fam131b, Fam168a, Fam184b, Fam78b, Fank1, Fbln1, Fbxo22, Fbxo31, Fbxo4, Fermt2, Fgf5, Fmr1, Fnbp1l, Frk, Fxr2, Fxyd2, Gars1, Gdf6,
Gigyf1, Gjb1, Gkap1, Gm527, Gnl1, Golph3, Gpc2, Gpc6, Gpd2, Gpx3, Grb10, Gsk3b, Gss, Gxylt1, Hcn1, Hdhd2, Herc3, Hif1an, Hmgb1, Hnrnph3, Hoxd13, Hs3st1, Hsd17b10, Hsd17b11, Icam2,
Ier3, Igf1, Igfbp2, Inpp4a, Inppl1, Irf2bpl, Isoc1, Itfg2, Jph3, Kat2b, Kazn, Kcnd2, Kdr, Kif5a, Kirrel2, Klhl6, Kmt2a, Krt80, Ky, Lamc1, Lin9, Lmna, Lrch3, Lrp1, Lrrc57,
Lrrc69, Lrrk2, Lsamp, Ly6g6d, Map3k13, Map6, Marcks, Mbtps1, Mecp2, Mga, Mgll, Mier3, Mmd, Mob3b, Mon2, Morf4l2, Mpzl3, Mrm1, Mthfr, Mtmr4, Myo5b, Naa25, Naa30, Nacc2, Naga,
Nalf1, Nckipsd, Necap1, Nemp1, Neurog2, Nfe2l1, Nfia, Nfkbil1, Ngrn, Ninl, Nkx2-3, Nos1, Npas3, Nr3c2, Nr6a1, Nsf, Nsun5, Numbl, Nutf2, Oosp1, Osbpl7, Otud3, Palmd, Pcdh10, Pde3b,
Pex19, Phb1, Phc2, Pias2, Pik3ip1, Pla2g15, Plcb1, Plet1, Pnn, Poln, Ppp1r3a, Ppp1r3f, Ppp1r9a, Ppp4r4, Prdm16, Prss36, Prss37, Prss44, Prune2, Psd4, Ptpn1, Ptpn14, Ptprh, Ptprj, Ptprm,
Ptx3, Pum1, Qki, Rab11fip1, Rab14, Rad17, Ralgapb, Rara, Rbbp5, Rbm33, Rell2, Reln, Rnase6, Rnd3, Rnf125, Rnf130, Rnf4, Rnf5, Rngtt, Rsl1d1, Rsph6a, Rtn3, Satb2, Sbf2, Scmh1,
Scn4a, Sebox, Sec61a1, Sel1l, Septin4, Sgms1, Sigmar1, Slc24a2, Slc2a4, Slc33a1, Slc35b3, Smad1, Smg7, Snd1, Snn, Snta1, Snx2, Snx27, Sp4, Spag11b, Spata4, Sprr2a1, Sprr2i, Spryd4, Srgap2,
Srsf10, Stat1, Stat5b, Stc1, Stk3, Strbp, Tac1, Taok1, Tasor, Tbx15, Tdrd3, Tent4b, Tfe3, Tgfbr1, Tial1, Tm9sf2, Tmed9, Tmem106a, Tmem154, Tmem38b, Tmprss11f, Tmsb4x, Tnfrsf25, Tnr, Tnrc6b,
Traf3, Trak2, Trio, Trmt11, Trp53bp2, Tspan8, Tti1, Ttn, Txndc11, Txnrd1, Ube2e3, Ubfd1, Ubn2, Ubqln2, Umod, Usp48, Usp5, Vasn, Vti1b, Wdtc1, Wipf2, Wnk1, Wwtr1, Ybx2, Zc3h11a,
Zeb1, Zeb2, Zfp148, Zfp219, Zfp276, Zfp518b, Zfp646, Zfp706, Zhx3, Zmynd8, Zswim4
